cardiac muscle contraction
Rattus norvegicus, Gene Ontology annotations

Muscle contraction of cardiac muscle tissue.

Identifier: GO:0060048
Synonyms: heart muscle contraction
Parent terms: is a striated muscle contraction; part of heart contraction
Child terms with annotated genes: cardiac muscle cell contraction (42)
Aspect: biological process
Evidence codes: IBA biological aspect of ancestor; IC inferred by curator; IDA direct assay; IEA electronic annotation; IEP expression pattern; IMP mutant phenotype; ISO sequence orthology; ISS sequence or structural similarity; TAS traceable author statement

Genes annotated directly (21):
- Myl3 (myosin light chain 3): involved in, IDA PMID:14659803; IDA PMID:2044768; IBA; IEA; 1 more
- Mybpc3 (myosin binding protein C3): acts upstream of or within, ISO | involved in, IEP PMID:8799143; IEA
- Atp1a1 (ATPase Na+/K+ transporting subunit alpha 1): involved in, TAS PMID:17442282
- Scn5a (sodium voltage-gated channel alpha subunit 5): involved in, ISS; ISO
- Tnnt2 (troponin T2, cardiac type): involved in, IDA PMID:11448842; IBA; ISO
- Atp1a2 (ATPase Na+/K+ transporting subunit alpha 2): involved in, IC PMID:17442282
- Myl1_v1: involved in, IMP PMID:9409484
- Tpm1 (tropomyosin 1): involved in, IDA PMID:14551059; IBA; ISO
- Myl1 (myosin, light chain 1): involved in, IMP PMID:9409484
- Myl2 (myosin light chain 2): acts upstream of or within, ISO | involved in, IDA PMID:11448842; IMP PMID:12002261; IMP PMID:9409484; IBA
- Actc1 (actin, alpha, cardiac muscle 1): involved in, IDA PMID:14551059
- Myh7 (myosin heavy chain 7): involved in, IBA; ISO
- Cxcr4 (C-X-C motif chemokine receptor 4): involved in, IMP PMID:17010372
- Tnni3 (troponin I3, cardiac type): involved in, IDA PMID:11448842; IDA PMID:14551059; IMP PMID:9409484; IBA; 2 more
- Map2k3 (mitogen activated protein kinase kinase 3): acts upstream of or within, ISO | involved in, IEA
- Tnni1 (troponin I1, slow skeletal type): involved in, IBA
- Csrp3 (cysteine and glycine rich protein 3): involved in, IBA; ISO
- Myl4 (myosin, light chain 4): involved in, IBA; ISO
- Tnni2 (troponin I2, fast skeletal type): involved in, IBA
- Tnnc1 (troponin C1, slow skeletal and cardiac type): involved in, IMP PMID:9409484; IEA; ISO
- Map2k6 (mitogen-activated protein kinase kinase 6): acts upstream of or within, ISO | involved in, IEA

Genes annotated directly: acts upstream of or within, ISO (13):
- Ank2 (ankyrin 2)
- Camk2d (calcium/calmodulin-dependent protein kinase II delta)
- Met (MET proto-oncogene, receptor tyrosine kinase)
- Mtor (mechanistic target of rapamycin kinase)
- Nkx2-5 (NK2 homeobox 5)
- Ppp1r13l (protein phosphatase 1, regulatory subunit 13 like)
- Psen2 (presenilin 2)
- Sgcd (sarcoglycan, delta)
- Slc8a1 (solute carrier family 8 member A1)
- Smad5 (SMAD family member 5)
- Srsf1 (serine and arginine rich splicing factor 1)
- Vegfb (vascular endothelial growth factor B)
- Zfas1 (ZNFX1 antisense RNA 1)

Genes annotated directly: involved in, IEA; ISO (6):
- Atp1b1 (ATPase Na+/K+ transporting subunit beta 1)
- Dmd (dystrophin)
- Kcne5 (potassium voltage-gated channel subfamily E regulatory subunit 5)
- Ryr2 (ryanodine receptor 2)
- Scn2b (sodium voltage-gated channel beta subunit 2)
- Scn3b (sodium voltage-gated channel beta subunit 3)

Genes annotated directly: involved in, ISO (10):
Atp1a3 Casq2 Grk2 Kcnh2 Kcnq1 Myh6 Scn1b Scn4b Tcap Ttn

Further genes annotated to more specific terms (29):
Abcc9, C16h10orf71, Cacna1c, Cacna1d, Cacna1g, Cacna2d1, Cacnb2, Cav3, Dlg1, Gja5, Gpd1l, Gsn, Kcna5, Kcnd3, Kcne1, Kcne2, Kcne3, Kcne4, Kcnj2, Kcnj5, Kcnj8, Kcnn2, Nup155, Pik3ca, Pkp2,
Scn1a, Slc9a1, Snta1, Uty
